Relations of Homo sapiens SOSTDC1 in MSigDB transcription factor motif sets, through Pathway Commons

SOSTDC1 has its expression controlled by ETS2; FOXA1; GATA4; GFI1; HNF1A; LEF1; PAX4; PAX6; POU3F2; STAT4; STAT5A; TCF3; TEAD1; ZEB1.